Organism: Drosophila melanogaster
Source: Alliance of Genome Resources curated wild-type expression

Genes expressed here (1):
- Shaw (Shaker cognate w): (adult stage, immunohistochemistry) PMID:18509535

Further genes annotated to more specific terms (16):
Tdc2, VGlut, Octbeta2R, Dsk, NPF, dsx, NaCP60E, Oamb, CG44774, ken, Rcd-1r, Octalpha2R, fru, shakB, shot, Lk

Structure: adult descending neuron
Any neuron with a cell body in the head and a process in the cervical connective. There are approximately 350 of these on each side of the brain (Namiki et al., 2018).
Identifier: FBbt:00047511
Synonyms: DN
Parent terms: is a adult neuron
Child terms with annotated genes: descending neuron of the outside anterior cluster (4); descending neuron of the gnathal ganglion (2); descending neuron of the posterior brain (12); adult antennal lobe descending neuron (1); oviposition descending neuron oviDN (1); adult fruitless aSP3 neuron (1); adult fruitless pIP10 (male) neuron (1); adult fruitless pMP2 neuron (1); antennal mechanosensory and motor center AMMC Di4 neuron (1); antennal mechanosensory and motor center AMMC Di6 neuron (1); antennal mechanosensory and motor center AMMC Db1 neuron (1)
